IDE
Homo sapiens, miEAA, NPInter mature

microRNAs (25):
hsa-miR-2115-3p, hsa-miR-15b-3p, hsa-miR-374c-5p, hsa-miR-518c-3p, hsa-miR-548s, hsa-miR-576-3p, hsa-miR-30d-3p, hsa-miR-510-5p, hsa-miR-188-3p, hsa-miR-2110, hsa-miR-361-3p, hsa-miR-1257, hsa-miR-633, hsa-miR-30c-1-3p, hsa-miR-655-3p, hsa-miR-30b-3p, hsa-miR-3116, hsa-miR-34a-3p, hsa-miR-30a-3p, hsa-miR-7-2-3p, hsa-miR-4325, hsa-miR-873-5p, hsa-miR-760, hsa-miR-30e-3p, hsa-miR-1299
